Phenotype: abnormal chromosome condensation
Species: Schizosaccharomyces pombe
Database: PomBase single-locus phenotype annotations
Description: A cellular process phenotype in which chromosome condensation is abnormal. Chromosome condensation is the progressive compaction of dispersed interphase chromatin into threadlike chromosomes prior to mitotic or meiotic nuclear division.
Identifier: FYPO:0000159
Synonyms: chromosome condensation defects
Parent terms: is a abnormal chromosome segregation
Child terms with annotated genes: abnormal mitotic chromosome condensation (22); abnormal meiotic chromosome condensation (1)

Genes whose perturbation gives this phenotype (3):
- cul4 (CLRC complex subunit, cullin 4): cul4delta (deletion, microscopy) PMID:10880460
- zas1 (transcription regulator Zas1): zas1-aj3 (partial_amino_acid_deletion, Not assayed or wild type, microscopy) PMID:29735745
- crm1 (karyopherin/importin beta family nuclear export signal receptor Crm1): crm1-809 (amino_acid_mutation, microscopy) PMID:8119981

Further genes annotated to more specific terms (21):
- hrp1 (CENP-A chaperone, CHD family Hrp1)
- cnd3 (condensin complex non-SMC subunit Cnd3)
- top2 (DNA topoisomerase II)
- rae1 (nucleoporin Rae1)
- fbh1 (DNA helicase I, ubiquitin ligase F-box adaptor Fbh1)
- bir1 (survivin Bir1)
- cut14 (condensin complex SMC subunit Smc2)
- ark1 (aurora kinase)
- toe1 (protein toe1)
- sds22 (serine/threonine protein phosphatase PP1 regulatory subunit Sds22)
- prr1 (stress-responsive DNA-binding transcription factor Prr1)
- cnd1 (condensin complex non-SMC subunit Cnd1)
- fas2 (fatty acid synthase alpha subunit Fas2)
- mbx2 (MADS-box transcription factor)
- cdc20 (DNA polymerase epsilon catalytic subunit Cdc20)
- sim3 (CENP-A chaperone, NASP family, Sim3)
- cut15 (karyopherin alpha Cut15)
- res2 (MBF transcription factor complex subunit Res2)
- cut3 (condensin complex SMC subunit Smc4)
- cnd2 (condensin complex non-SMC subunit Cnd2)
- pim1 (RCC1 family Ran GEF)
